# GO0045814 negative regulation of gene expression epigenetic

Organism: Mus musculus
Source: miEAA, miRWalk GO mature

microRNAs (7):
- mmu-miR-155-5p
- mmu-miR-124-3p
- mmu-miR-29a-3p
- mmu-miR-126a-3p
- mmu-miR-29b-3p
- mmu-miR-181a-5p
- mmu-miR-126a-5p
